# SARIPIDEM

Organism: Homo sapiens
Source: Probes & Drugs

Targets (5):
- GABRA1 (gamma-aminobutyric acid type A receptor subunit alpha1): biochemical pActivity 8.22
- GABRA5 (gamma-aminobutyric acid type A receptor subunit alpha5): biochemical pActivity 8.46
- GABRB2 (gamma-aminobutyric acid type A receptor subunit beta2): biochemical pActivity 8.22
- GABRG2 (gamma-aminobutyric acid type A receptor subunit gamma2): biochemical pActivity 8.22
- GABRG3 (gamma-aminobutyric acid type A receptor subunit gamma3): modulator
